GO term: amine N-methyltransferase activity
Species: Macaca mulatta
Database: Gene Ontology annotations
Description: Catalysis of the reaction: S-adenosyl-L-methionine + an amine = S-adenosyl-L-homocysteine + a methylated amine. Acts on primary, secondary and tertiary amines.
Identifier: GO:0030748
Parent terms: is a S-adenosylmethionine-dependent methyltransferase activity
Aspect: molecular function
Evidence codes: IBA biological aspect of ancestor; IEA electronic annotation

Genes annotated directly (1):
- INMT (indolethylamine N-methyltransferase): enables, IBA; IEA
